Organism: Mus musculus
Source: miEAA, GO Annotations indirect mature

microRNAs (6):
mmu-miR-324-3p, mmu-miR-9-5p, mmu-miR-30e-5p, mmu-miR-758-3p, mmu-miR-24-3p, mmu-miR-692

microRNA set: lipid import into cell (GO:0140354)
